Organism: Mus musculus
Source: Enrichr library MGI Mammalian Phenotype Level 4 2024
Set type: genes associated with a phenotype
Resource: http://www.informatics.jax.org/

Genes (10):
- Il22 (interleukin 22)
- Jak1 (Janus kinase 1)
- Kcna1 (potassium voltage-gated channel, shaker-related subfamily, member 1)
- Lamc2 (laminin, gamma 2)
- Phex (phosphate regulating endopeptidase homolog, X-linked)
- Pla2g3 (phospholipase A2, group III)
- Rag1 (recombination activating 1)
- Sall4 (spalt like transcription factor 4)
- Vdr (vitamin D (1,25-dihydroxyvitamin D3) receptor)
- Wdr1 (WD repeat domain 1)

Set: Ear Inflammation MP:0001849
